# piRNA dual-strand cluster binding

Organism: Drosophila melanogaster
Source: Gene Ontology annotations
Aspect: molecular function
Evidence codes: NAS non-traceable author statement

Binding to dual-strand piRNA clusters, double-stranded DNA regions that give rise to PIWI-interacting RNAs (piRNAs) where piRNAs originate from both DNA strands via noncanonical transcription.

Complexes and other annotated entities (1):
- Rhino-Deadlock-Cutoff complex: enables, NAS PMID:24906153

Identifier: GO:1990472
Parent terms: is a piRNA cluster binding
